Organism: Homo sapiens
Source: ChEA3, ARCHS4 co-expression library
Content: the 300 genes whose expression follows the factor's most closely across public RNA-seq samples

Co-expressed genes (300):
NR4A3, ADAMTSL3, CFLAR, HLA-DQA1, FRK, KDM6B, WDPCP, RPAP2, CLN5, TMEM212, ATP9B, KIAA1328, MIPOL1, CCDC125, ADAM32, SULT1B1, FAM228B, SFT2D2, CFAP69, CCDC122, ASTN2, SHISA9, FSIP2, CYSLTR1, WTIP,
INTU, B4GALNT2, HTN1, RILPL2, TIGD1, FBXO15, NEDD4, ACOT11, SZT2, TNFSF14, HELB, CD83, PARP15, TRAF1, ASB3, BLOC1S6, TMEM182, NFKBID, ODF2L, GADL1, KYNU, MPV17L, TCAF2, PCDHA4, FCRL5,
CFAP54, MORC4, TPH2, AKR1B15, CYB5R4, SMG1, ATXN3, TMEM45A, MYLK3, CCDC144A, CCDC169, RASEF, REXO1L1P, ZSCAN30, SPTLC3, TTC7B, INO80C, IRF4, AKAP13, APOL4, DDHD1, ABCA9, SMG1P1, HIVEP1, KCNB1,
ALPK1, ZNF471, SRD5A1, ZNF37A, PEAK1, ZNF670-ZNF695, ZC3H12D, XAF1, ZNF562, NFAT5, DENND4A, NXNL2, OLA1P3, TEX9, HNRNPA1P54, TRAPPC3L, METTL21A, KCNV1, TET2, CIITA, SPATA6L, ERVW-1, EGR2, ICOSLG, MCF2L2,
ZNF37BP, ABCC9, MYORG, MAP3K8, C2CD3, NR4A2, VPS13B, WHAMMP3, PCSK7, ORC4, SLFN12L, EPPIN, OLR1, EGR3, ATP10B, FAM221A, ZNF445, GBP2, KIR3DX1, CA5A, KLHL6, CCDC144BP, MS4A7, ASPA, CYB5R5,
SLC2A5, IGFL4, TOGARAM2, STARD8, POTEC, FNBP1, RPS6KA5, ABL2, CD86, POU5F2, FGF13, HTRA4, SMG1P3, STK33, KCNE4, KPNA5, KLRD1, HIVEP2, SLC35E3, GALR1, AGO3, CYP3A5, GRAMD4P3, LCP2, DNAJC10,
HIVEP3, SLC14A2, CYP46A1, AP4S1, XRCC2, ZNF519, KIAA2012, ZNF26, DELEC1, POLR2J3, CSRNP1, STK4, CHD2, GK5, DPY19L2P2, ZBTB8B, GSTO2, DOCK10, APOL6, ANKRD36BP2, GLIPR1L2, CAPS2, RASGRP3, NFATC1, C5AR2,
BTBD19, BCL2A1, SOD2, CSF2RA, IL21R, EFCAB6, ANKLE2, GTF2IP7, ADGRE2, PKD1L2, CLEC2D, HLA-DRB1, HLA-L, NIBAN3, MTO1, GNRHR2, LDHAL6CP, DMAC2L, PRDM2, CCDC30, DYNAP, CHD1, BIRC3, OPHN1, RGS1,
TBC1D8B, ZNF793, KMT2C, PUS7L, USP36, TSLIG3C, DOCK8, SCIMP, LRRFIP1, SMG1P7, TRIM38, MALT1, CYLD, HLA-DQB1, GCNA, GOLGA2P5, BCAS4, CLEC7A, NFKBIZ, ANKRD44, OPA3, USP8, TMEM192, ZNF774, EYS,
NPFFR1, TMEM52B, UNC80, AICDA, CREM, ZNF431, ZNF891, ZNFX1, PPIAL4G, EFCAB3, CD84, PELI1, TCTN1, CDKL5, FCAR, GABPB2, CFAP92, TMC2, TCEANC2, AHCY, NFKB1, SCAND2P, TRIM73, ZNF506, AP2M1,
PLEK, GSTM2, RHBDF2, OTUD4, ZNF267, SH2D3A, CA5B, ANKLE1, SHC4, CASP10, TTC34, WFDC1, CLN3, IFNG, RASGEF1B, ADGRD2, PPP5D1P, CXCL16, SGK3, ACBD7, NFKB2, SAMSN1, TNFAIP8, ZNF264, CNKSR3,
SLC11A1, ZNF280D, ADAM28, ORAI2, TNFAIP3, P2RX4, ZBTB37, TLCD2, EFCAB12, SP100, RDH16, LRRC57, MBNL1, EPC1, MAB21L3, SIGLEC10, HTN3, TNF, YWHAE, ZNF385C, PTPRE, ANKRD20A3P, JMJD1C, C1QB, ANKRD20A8P

Transcription factor: REL (REL proto-oncogene, NF-kB subunit)
